Organism: Homo sapiens
Source: DSigDB
Evidence: text mining of abstracts

Genes named with it (93):
- ESRRB (estrogen related receptor beta): PMID 23212690, 23443091, 24684682, 22583411, 24122391
- NRG1 (neuregulin 1): PMID 22455478, 22455478, 22455478, 22455478, 22455478
- FOXP3 (forkhead box P3): PMID 21081189, 21544672, 21544672, 24142705, 20667820, 23556512
- AKR1B1 (aldo-keto reductase family 1 member B): PMID 22314666, 22111835, 24119295, 24279585, 24279585, 20947496
- GRPR (gastrin releasing peptide receptor): PMID 21857995, 22249826, 22249826, 22249826, 21042212, 21042212
- PALS2 (protein associated with LIN7 2, MAGUK p55 family member): PMID 21550402, 23697635, 22111835, 19859911, 20631354, 20576803
- APLN (apelin): PMID 22236125, 21437254, 20416860, 25052841, 24411164, 20675385
- MERTK (MER proto-oncogene, tyrosine kinase): PMID 22521564, 22378360, 24240011, 23822769, 24279585, 23314808
- TP53 (tumor protein p53): PMID 20463368, 24553912, 21986938, 19572147, 23471124
- IL4 (interleukin 4): PMID 22056640, 21443749, 21143491, 22777117, 22892452
- AURKB (aurora kinase B): PMID 24283969, 22957089, 22995619, 22430950, 22348509, 21443749
- PPARG (peroxisome proliferator activated receptor gamma): PMID 23871637, 24699544, 19572147, 23163661, 23241108, 21737454
- SOD1 (superoxide dismutase 1): PMID 21982971, 21095130, 25101778, 22294747, 23429531, 24733389
- GPR88 (G protein-coupled receptor 88): PMID 24952328, 24793972, 24689078, 24587241, 23936473
- NR5A1 (nuclear receptor subfamily 5 group A member 1): PMID 21050921, 21050921, 22855453, 22855453, 20214950, 21113200
- NONO (non-POU domain containing octamer binding): PMID 22580050, 23508038, 22484995, 20467915, 20467915, 20633144
- IL27 (interleukin 27): PMID 23278668, 21081189, 22299717, 21391996, 21391996, 21391996
- NPW (neuropeptide W): PMID 19948359, 23515889, 21203369, 22484995, 20633144
- IL6 (interleukin 6): PMID 23850869, 21847116, 22884391, 23233675, 23517389, 23517389
- GLP1R (glucagon like peptide 1 receptor): PMID 24933249, 24933249, 20122890, 20122890, 21595264
- MAPK3 (mitogen-activated protein kinase 3): PMID 22009754, 22430950, 23115081, 21372109, 24412205, 22192458
- F9 (coagulation factor IX): PMID 20034113, 23927687, 20536559, 24002663, 21553931, 24836205
- POMC (proopiomelanocortin): PMID 20691936, 23109143, 24933249, 22729149, 24053666, 22484995
- TACR2 (tachykinin receptor 2): PMID 21544672, 21524404, 21524404, 22496149, 20880198, 24906407
- MMP9 (matrix metallopeptidase 9): PMID 23043761, 23528062, 23100531, 22418433, 22418433
- ABCA1 (ATP binding cassette subfamily A member 1): PMID 23115081, 24684682, 22706104, 23892571, 22266325, 22233535
- EGF (epidermal growth factor): PMID 24691959, 22147075, 23765671, 24264576, 22584319, 20837468
- NPBWR1 (neuropeptides B and W receptor 1): PMID 21390312, 19948359, 23515889, 21203369, 22484995, 20633144
- HLP (hyperkeratosis lenticularis perstans): PMID 20201775, 24711855, 24353447, 21456632, 20850770, 19797609
- KISS1 (KiSS-1 metastasis suppressor): PMID 22995619, 22995619, 21527035, 21527035, 22911445
- TNF (tumor necrosis factor): PMID 20500810, 22045522, 21441060, 24203055, 22071463, 21853325
- PRDX2 (peroxiredoxin 2): PMID 23281592, 23835142, 21684267, 21729729, 23455349, 20974818
- ATP1B1 (ATPase Na+/K+ transporting subunit beta 1): PMID 22623724, 22496588, 22730321, 22730321, 24704854, 22661709
- APLNR (apelin receptor): PMID 22236125, 22236125, 21437254, 20416860, 20416860, 25052841
- SLC25A20 (solute carrier family 25 member 20): PMID 23073388, 21342763, 21395534, 22512326, 23362145, 24069373
- TMED1 (transmembrane p24 trafficking protein 1): PMID 24621684, 21071194, 21531460, 24151520, 24356888, 24122812
- ERBB2 (erb-b2 receptor tyrosine kinase 2): PMID 23071421, 24691959, 21487037, 20837468, 20837468, 22455478
- CX3CR1 (C-X3-C motif chemokine receptor 1): PMID 24373236, 24373236, 20117132, 20862393, 20880198, 21056554
- CASP3 (caspase 3): PMID 21979465, 20502900, 25052841, 20018372, 22759742
- SLC7A1 (solute carrier family 7 member 1): PMID 23359549, 21414406, 22268851, 23019305, 23360481, 21438675
- CD4 (CD4 molecule): PMID 23164297, 22860043, 24235929, 25002959, 22496149, 24919548
- PITX2 (paired like homeodomain 2): PMID 24212637, 21257780, 22836912, 24699544, 21030593, 21392589
- COX8C (cytochrome c oxidase subunit 8C): PMID 21550402, 22314666, 22577560, 22577560, 24295738
- RHOC (ras homolog family member C): PMID 20210849, 21565467, 22512326, 22512326, 20371266, 22860215
- IL36G (interleukin 36 gamma): PMID 23698371, 20515574, 23334414, 20185422, 24527865, 22546542
- ACP2 (acid phosphatase 2, lysosomal): PMID 23020293, 20676220, 21907910, 22367282, 21922422, 23293632
- DECR1 (2,4-dienoyl-CoA reductase 1): PMID 20201775, 21430234, 24711855, 22487729, 20942471, 20946164
- EGFR (epidermal growth factor receptor): PMID 21394718, 24691959, 21967400, 23202050, 21487037, 24264576
- SST (somatostatin): PMID 22541996, 22933024, 23193953, 24964851, 20350630
- ATP1A3 (ATPase Na+/K+ transporting subunit alpha 3): PMID 20848380, 21682893, 22280193, 23244822, 23879976, 22366309
- CYGB (cytoglobin): PMID 20539034, 23475668, 21194699, 23033934, 23302251, 22687470
- CDT1 (chromatin licensing and DNA replication factor 1): PMID 23340533, 20838378, 20838378, 20026483, 22830982
- CYP2C8 (cytochrome P450 family 2 subfamily C member 8): PMID 24987171, 24987171, 22548589, 20881950, 20881950, 20201775
- TPM3 (tropomyosin 3): PMID 23240926, 23122768, 21418029, 22823500, 20657642, 20657642
- IL2 (interleukin 2): PMID 20190142, 22445881, 24778572, 24307243, 24211040, 22546542
- IL1B (interleukin 1 beta): PMID 20206266, 24016338, 20304105, 20305685, 23528062, 22546542
- GPR37 (G protein-coupled receptor 37): PMID 24290813, 23690594, 21372109, 23574697, 24391664
- PPIG (peptidylprolyl isomerase G): PMID 23033934, 23297358, 22355237, 22284482, 20850770, 24682508
- PRSS2 (serine protease 2): PMID 20536559, 24002663, 24002663, 24002663, 23556512
- CNR2 (cannabinoid receptor 2): PMID 21057532, 24900561, 19847654, 23679955, 24076186, 24130809
- CNR1 (cannabinoid receptor 1): PMID 21057532, 24900561, 19847654, 23679955, 24130809
- ROR2 (ROR family WNT receptor 2): PMID 20593419, 20593419, 22369092, 25056203, 19802008, 20185829
- BCAR1 (BCAR1 scaffold protein, Cas family member): PMID 23227330, 23077552, 24734230, 23732366, 24719873
- CYSLTR2 (cysteinyl leukotriene receptor 2): PMID 24680430, 20446073, 22983457, 22933024, 22689652, 21693646
- NR2C2 (nuclear receptor subfamily 2 group C member 2): PMID 24082716, 23362145, 24907344, 19859911, 21068381, 24295738
- IL33 (interleukin 33): PMID 24621684, 21071194, 24151520, 24151520, 24122812, 24246227
- OPTN (optineurin): PMID 23684610, 22983457, 21978092, 22879937, 23233675, 24515910
- CROT (carnitine O-octanoyltransferase): PMID 23382916, 20708821, 23379891, 22479570, 23445305, 24370962
- BEST1 (bestrophin 1): PMID 20373504, 22277410, 22277410, 22068481, 22068481, 22095564
- SSTR4 (somatostatin receptor 4): PMID 20876934, 21390312, 23293632, 20142097, 21857995, 21729729
- RHO (rhodopsin): PMID 20238008, 24805262, 20460434, 22556342, 20362068, 23604511
- IL10 (interleukin 10): PMID 22445881, 23528062, 21143491, 24527865, 24527865
- SLC52A2 (solute carrier family 52 member 2): PMID 22079049, 23701014, 21365734, 21395534, 20942471, 22644701
- THM (thymoma): PMID 23457169, 23457169, 24868441, 24868441, 24377980, 22584319
- NR4A3 (nuclear receptor subfamily 4 group A member 3): PMID 24753204, 20631354, 21428963, 22583411, 22282471, 22282471
- NR5A2 (nuclear receptor subfamily 5 group A member 2): PMID 22855453, 22766106, 22284354, 20214950, 23637637, 20576803
- CYP2B6 (cytochrome P450 family 2 subfamily B member 6): PMID 20192745, 23033934, 23302251, 22687470, 20372030, 21430234
- EPHB2 (EPH receptor B2): PMID 24290813, 23690594, 22966169, 23100531, 20947496, 22418433
- EREG (epiregulin): PMID 22378360, 23822769, 21513704, 24279585, 24904222
- NR4A1 (nuclear receptor subfamily 4 group A member 1): PMID 24348325, 20388790, 24753204, 23100173, 21030593, 23362145
- APP (amyloid beta precursor protein): PMID 22122073, 22782894, 22455478, 22455478, 22455478
- SLC6A20 (solute carrier family 6 member 20): PMID 24386443, 23077552, 23603419, 21878397, 23732366, 24719873
- GPR55 (G protein-coupled receptor 55): PMID 23869178, 20166924, 23151004, 21072666, 21072666, 21057532
- GCG (glucagon): PMID 23073388, 24191254, 24406477, 21595264, 22148984, 20350630
- NELFCD (negative elongation factor complex member C/D): PMID 23278668, 20133219, 24307733, 22965818, 24307243, 21428963
- DDR2 (discoidin domain receptor tyrosine kinase 2): PMID 23750818, 25056203, 23202050, 23428811, 21559786, 21559786
- NR4A2 (nuclear receptor subfamily 4 group A member 2): PMID 24348325, 23358114, 24753204, 19969081, 20631354, 24291696
- TSC1 (TSC complex subunit 1): PMID 22279583, 23201043, 22075987, 23227330, 24688519, 21967400
- MTR (5-methyltetrahydrofolate-homocysteine methyltransferase): PMID 23452765, 22711711, 22292739, 25061302, 24130809
- RNASEH2A (ribonuclease H2 subunit A): PMID 23850869, 20399748, 21030593, 23528062, 22966169
- GBA1 (glucosylceramidase beta 1): PMID 22892077, 22230127, 21209725, 22247978, 22247978
- ESR1 (estrogen receptor 1): PMID 21885836, 24240011, 23810004, 24515910, 22036754, 19969081
- INS (insulin): PMID 20447836, 20519648, 20033649, 24900608, 22129861, 23212690

Compound: Levorphanol tartrate
